# BCOR

Organism: Homo sapiens
Source: miEAA, TransmiR Transcription factors precursor

microRNAs (483):
hsa-mir-22 hsa-mir-93 hsa-mir-3649 hsa-mir-1281 hsa-mir-6775 hsa-mir-141 hsa-mir-625 hsa-mir-4695 hsa-mir-1288 hsa-mir-4538 hsa-mir-6793 hsa-mir-3130-2 hsa-mir-6786 hsa-mir-4646 hsa-mir-3157 hsa-mir-553 hsa-mir-10395 hsa-mir-106b hsa-mir-6784 hsa-mir-609 hsa-mir-8055 hsa-mir-24-1 hsa-mir-4753 hsa-mir-4751 hsa-mir-4308
hsa-mir-19a hsa-mir-922 hsa-mir-1304 hsa-mir-1236 hsa-mir-4281 hsa-mir-4530 hsa-mir-4648 hsa-mir-4469 hsa-mir-4474 hsa-mir-4723 hsa-mir-4425 hsa-mir-548at hsa-mir-6796 hsa-mir-6872 hsa-mir-6783 hsa-mir-1271 hsa-mir-4496 hsa-mir-5192 hsa-mir-6849 hsa-mir-1976 hsa-mir-4741 hsa-mir-3913-1 hsa-mir-6810 hsa-mir-4774 hsa-mir-568
hsa-mir-3677 hsa-mir-6822 hsa-mir-128-1 hsa-mir-6859-1 hsa-mir-579 hsa-mir-1302-2 hsa-mir-4667 hsa-mir-4477b hsa-mir-6504 hsa-mir-4738 hsa-mir-497 hsa-mir-943 hsa-mir-941-1 hsa-mir-424 hsa-mir-4796 hsa-mir-1233-2 hsa-mir-6831 hsa-mir-6847 hsa-mir-21 hsa-mir-1908 hsa-mir-4730 hsa-mir-103a-1 hsa-mir-761 hsa-mir-1234 hsa-mir-4795
hsa-mir-8086 hsa-mir-6850 hsa-mir-4639 hsa-mir-4802 hsa-mir-6509 hsa-mir-3662 hsa-mir-6879 hsa-mir-632 hsa-mir-26b hsa-mir-6844 hsa-mir-139 hsa-mir-1255a hsa-mir-5087 hsa-mir-6751 hsa-mir-1200 hsa-mir-28 hsa-mir-5001 hsa-mir-548al hsa-mir-5093 hsa-mir-7705 hsa-mir-92b hsa-mir-10393 hsa-mir-6835 hsa-mir-663a hsa-mir-640
hsa-mir-941-2 hsa-mir-3064 hsa-mir-3605 hsa-mir-1302-9 hsa-mir-4507 hsa-mir-5090 hsa-mir-1253 hsa-mir-146a hsa-mir-935 hsa-mir-6726 hsa-mir-8063 hsa-mir-3651 hsa-mir-6749 hsa-mir-6529 hsa-mir-6737 hsa-mir-9-1 hsa-mir-548ar hsa-mir-7846 hsa-mir-6829 hsa-mir-4797 hsa-mir-1248 hsa-mir-3143 hsa-mir-940 hsa-mir-6881 hsa-mir-4782
hsa-mir-4784 hsa-mir-503 hsa-mir-4531 hsa-mir-1301 hsa-mir-4706 hsa-mir-6882 hsa-mir-708 hsa-mir-1180 hsa-mir-4787 hsa-mir-3138 hsa-mir-4438 hsa-mir-3675 hsa-mir-6824 hsa-mir-4799 hsa-mir-3910-2 hsa-mir-5787 hsa-mir-1322 hsa-mir-29c hsa-let-7i hsa-mir-3680-2 hsa-mir-638 hsa-mir-4748 hsa-mir-4511 hsa-mir-5690 hsa-mir-1909
hsa-mir-3674 hsa-mir-6743 hsa-mir-23b hsa-mir-548as hsa-mir-6746 hsa-mir-4762 hsa-mir-6880 hsa-mir-153-1 hsa-mir-3193 hsa-mir-3142 hsa-mir-580 hsa-mir-4641 hsa-mir-12135 hsa-mir-6505 hsa-mir-548n hsa-mir-330 hsa-mir-548aq hsa-mir-1183 hsa-mir-6736 hsa-mir-6508 hsa-mir-3125 hsa-mir-3115 hsa-mir-26a-2 hsa-mir-3175 hsa-mir-4523
hsa-mir-4467 hsa-mir-10522 hsa-mir-10398 hsa-mir-939 hsa-mir-10399 hsa-mir-6836 hsa-mir-6874 hsa-mir-7-3 hsa-mir-6813 hsa-mir-5089 hsa-mir-25 hsa-mir-4482 hsa-mir-6854 hsa-mir-6791 hsa-mir-3609 hsa-mir-3183 hsa-mir-3714 hsa-mir-7706 hsa-mir-6765 hsa-mir-4422 hsa-mir-4658 hsa-mir-6816 hsa-mir-12114 hsa-mir-4453 hsa-mir-4666a
hsa-mir-1537 hsa-mir-34c hsa-mir-378j hsa-mir-20a hsa-mir-30c-1 hsa-mir-4721 hsa-mir-558 hsa-mir-4514 hsa-mir-937 hsa-mir-3136 hsa-mir-6866 hsa-mir-648 hsa-mir-4644 hsa-mir-492 hsa-mir-4744 hsa-mir-6859-3 hsa-mir-10392 hsa-mir-6776 hsa-mir-4512 hsa-mir-95 hsa-mir-6787 hsa-mir-7161 hsa-mir-1914 hsa-mir-6738 hsa-mir-4685
hsa-mir-4655 hsa-mir-4720 hsa-mir-3658 hsa-mir-10396a hsa-mir-32 hsa-mir-6789 hsa-mir-548ac hsa-mir-6862-2 hsa-mir-1302-3 hsa-mir-3680-1 hsa-mir-548au hsa-mir-3173 hsa-mir-10397 hsa-mir-4786 hsa-mir-6766 hsa-mir-6782 hsa-mir-8066 hsa-mir-147b hsa-mir-5587 hsa-mir-4451 hsa-mir-4804 hsa-mir-4434 hsa-mir-592 hsa-mir-5010 hsa-mir-4506
hsa-mir-5581 hsa-mir-933 hsa-mir-6797 hsa-mir-7108 hsa-mir-4537 hsa-mir-5006 hsa-mir-6125 hsa-mir-6794 hsa-mir-6079 hsa-mir-4505 hsa-mir-3942 hsa-mir-6802 hsa-mir-7109 hsa-mir-661 hsa-mir-6731 hsa-mir-9-2 hsa-mir-544b hsa-mir-3165 hsa-mir-4446 hsa-mir-4727 hsa-mir-15a hsa-mir-548o-2 hsa-mir-3134 hsa-mir-762 hsa-mir-27b
hsa-mir-3615 hsa-mir-4480 hsa-mir-6865 hsa-mir-1292 hsa-mir-5706 hsa-mir-92a-1 hsa-mir-1302-4 hsa-mir-191 hsa-mir-3692 hsa-mir-4424 hsa-mir-4487 hsa-mir-5582 hsa-mir-200c hsa-mir-634 hsa-mir-146b hsa-mir-554 hsa-mir-6730 hsa-mir-6806 hsa-mir-378e hsa-mir-425 hsa-mir-4473 hsa-mir-3188 hsa-mir-3655 hsa-mir-6867 hsa-mir-6763
hsa-mir-4785 hsa-mir-548h-2 hsa-mir-486-1 hsa-mir-3191 hsa-mir-1913 hsa-mir-18a hsa-mir-6133 hsa-mir-4442 hsa-mir-17 hsa-mir-7-1 hsa-mir-7847 hsa-mir-2278 hsa-mir-4522 hsa-mir-1296 hsa-mir-4489 hsa-mir-195 hsa-mir-7852 hsa-mir-5091 hsa-mir-4690 hsa-mir-6877 hsa-mir-6755 hsa-mir-6513 hsa-mir-3192 hsa-mir-4256 hsa-mir-629
hsa-mir-3160-1 hsa-mir-577 hsa-mir-1273c hsa-mir-6878 hsa-mir-12136 hsa-mir-151a hsa-mir-3146 hsa-mir-4638 hsa-mir-4714 hsa-mir-4457 hsa-mir-4665 hsa-mir-4485 hsa-mir-644a hsa-mir-4649 hsa-mir-3190 hsa-mir-6741 hsa-mir-1285-1 hsa-mir-6798 hsa-mir-196b hsa-mir-562 hsa-mir-4674 hsa-mir-636 hsa-mir-548d-1 hsa-mir-6884 hsa-mir-3137
hsa-mir-1302-11 hsa-mir-6864 hsa-mir-186 hsa-mir-2277 hsa-mir-3665 hsa-mir-29b-2 hsa-mir-1233-1 hsa-mir-942 hsa-mir-760 hsa-mir-1291 hsa-mir-6081 hsa-mir-3648-2 hsa-mir-5697 hsa-mir-4657 hsa-mir-339 hsa-mir-569 hsa-mir-6838 hsa-mir-6734 hsa-mir-583 hsa-mir-1915 hsa-mir-3122 hsa-mir-4539 hsa-mir-941-4 hsa-mir-3150b hsa-mir-4781
hsa-mir-6769a hsa-mir-647 hsa-mir-5047 hsa-mir-5196 hsa-mir-4673 hsa-mir-941-3 hsa-mir-3614 hsa-mir-5009 hsa-mir-4683 hsa-mir-6869 hsa-mir-548aw hsa-mir-3121 hsa-mir-30e hsa-mir-1302-10 hsa-mir-6803 hsa-mir-564 hsa-mir-6516 hsa-mir-620 hsa-mir-6862-1 hsa-mir-626 hsa-mir-6851 hsa-mir-1227 hsa-mir-548aa-2 hsa-mir-1278 hsa-mir-6747
hsa-mir-4326 hsa-mir-5687 hsa-mir-4677 hsa-mir-5094 hsa-mir-3941 hsa-mir-6804 hsa-mir-12130 hsa-mir-616 hsa-mir-6889 hsa-mir-4448 hsa-mir-1276 hsa-mir-1273h hsa-mir-6132 hsa-mir-4651 hsa-mir-5703 hsa-mir-6837 hsa-mir-6853 hsa-mir-6514 hsa-mir-8077 hsa-mir-1290 hsa-mir-3684 hsa-mir-3917 hsa-mir-1184-1 hsa-mir-6852 hsa-mir-941-5
hsa-mir-5194 hsa-mir-550a-2 hsa-mir-8075 hsa-mir-5585 hsa-mir-4771-2 hsa-mir-6758 hsa-mir-4659a hsa-mir-4306 hsa-mir-3135a hsa-mir-4519 hsa-mir-4660 hsa-mir-548u hsa-mir-19b-1 hsa-mir-7114 hsa-mir-613 hsa-mir-3611 hsa-mir-3652 hsa-mir-550a-3 hsa-mir-3140 hsa-mir-5579 hsa-mir-1843 hsa-mir-4263 hsa-mir-3150a hsa-mir-3176 hsa-mir-581
hsa-mir-1539 hsa-mir-3145 hsa-mir-611 hsa-mir-2909 hsa-mir-6848 hsa-mir-671 hsa-mir-550a-1 hsa-mir-4632 hsa-mir-6750 hsa-mir-4663 hsa-mir-4439 hsa-mir-586 hsa-mir-641 hsa-mir-628 hsa-mir-499a hsa-mir-1294 hsa-mir-3613 hsa-mir-1303 hsa-mir-4292 hsa-mir-576 hsa-mir-4687 hsa-mir-320b-2 hsa-mir-16-1 hsa-mir-198 hsa-mir-6745
hsa-mir-3654 hsa-mir-6075 hsa-mir-34b hsa-mir-3199-2 hsa-mir-8072 hsa-mir-5695 hsa-mir-597 hsa-mir-3128
